Organism: Homo sapiens
Source: Harmonizome dataset PFOCR Pathway Figure Associations 2024
Set type: pathway
Association: protein-pathway associations extracted from figures in published literature
Measurement: association by literature curation

Genes (7):
CCNA2, CCNB1, CCND1, CCNE1, EIF4E, MDM2, PML

Gene set: PMC2287285__F7
Comparison models summarizing how eIF4E is not only downstream of the PI3K–AKT pathway (left) but can modulate this PI3K–Akt axis through NBS1 (right) (Pathway Figure Optical Character Recognition, )
Study: PMC2287285
Link: https://pfocr.wikipathways.org/figures/PMC2287285__F7.html
